Organism: Homo sapiens
Source: miEAA, NPInter precursor

microRNAs (1):
- hsa-mir-30c-1

microRNA set: SIAH2
